GOBP_EPIDERMIS_DEVELOPMENT
Mus musculus, MSigDB 2026.2.Mm, GO biological process

epidermis development

Exact source: GO:0008544

Members (420):
2210017I01Rik Abca12 Acer1 Acvr1b Agpat2 Aldh3a2 Alg10 Alox12 Alox12b Alox8 Aloxe3 Alx4 Ankrd24 Anxa1 Ap3b1 Apc Apcdd1 Asah1 Atoh1 Atp2b2 Atp2c1 Atp7a Bcl11b Bcl2 Bcr
Bmp4 Casp14 Casp3 Cd109 Cdh1 Cdh23 Cdh3 Cdkn1a Cdkn2a Cdsn Celsr1 Cers3 Cfap100 Cldn1 Cldn13 Cldn4 Clic4 Clic5 Clic6 Clrn1 Clrn2 Col6a1 Cops3 Cst6 Csta1
Csta2 Csta3 Cstdc4 Cstdc5 Cstdc6 Ctnnb1 Ctsl Cux1 Cyp26b1 Cyp27b1 Cysrt1 Dbi Dicer1 Dkk1 Dkk4 Dll1 Dlx3 Dmkn Dnase1l2 Dsc1 Dsg1a Dsg1b Dsg1c Dsg4 Dsp
Eda Edar Edaradd Egfr Elapor2 Elmod3 Elovl1 Epha2 Erbin Ercc2 Ercc3 Errfi1 Esrp1 Etv4 Evpl Exph5 Ext1 Extl3 Ezh2 Fa2h Fam3c Fermt1 Fgf10 Fgf7 Fgfr1
Fgfr2 Flg Flg2 Flnb Fosl2 Foxc1 Foxe1 Foxi3 Foxn1 Foxq1 Fst Fuz Fzd3 Fzd6 Gab1 Gabra5 Gabrb2 Gabrb3 Gak Gal Gata6 Gba1 Gdf3 Gfi1 Gli1
Gli2 Gm5478 Gnas Gorab Gprc5d Grhl1 Grhl2 Grhl3 Grxcr1 Grxcr2 Gsdma3 Hdac1 Hdac2 Hdac3 Hes1 Hes5 Hey1 Hey2 Hoxa7 Hoxc13 Hpse Hrnr Ift172 Ift22 Ift27
Ift74 Ift88 Igf1r Igfbp5 Il17a Il18 Il1a Inhba Insr Intu Irf6 Ivl Jag1 Jag2 Kcnma1 Kcnq1 Kdf1 Keap1 Kif3a Klf4 Klf7 Klk14 Kprp Krt1 Krt10
Krt14 Krt15 Krt16 Krt17 Krt2 Krt25 Krt27 Krt28 Krt36 Krt4 Krt5 Krt6a Krt6b Krt7 Krt71 Krt72 Krt73 Krt75 Krt76 Krt77 Krt78 Krt79 Krt80 Krt81 Krt82
Krt83 Krt84 Krt85 Krt86 Krt87 Krt90 Krtap21-1 Krtap6-2 Krtap6-3 Krtap6-5 Krtdap Lama5 Lamc1 Lats1 Lats2 Lce1a1 Lce1a2 Lce1b Lce1g Lce1h Lce1i Lce1j Lce1k Lce1m Lce3a
Lce3b Lce3c Lce3d Lce3e Lce3f Ldb1 Ldb2 Lgr4 Lgr5 Lhfpl5 Lhx2 Loricrin Lrp4 Lsr Macroh2a1 Macroh2a2 Madcam1 Mafb Maff Mafg Mansc4 Map2k1 Mcoln3 Med1 Met
Minar2 Mir450b Mir96 Msx2 Mycl Mycn Myo3a Myo3b Myo5a Myo6 Myo7a Mysm1 Nab1 Nab2 Naglu Ncoa3 Ncor1 Ncor2 Nf1 Nfkbiz Ngfr Nherf1 Nom1 Notch1 Nsdhl
Nsun2 Ntf3 Ntf5 Numa1 Opn3 Ovol1 Ovol2 Ovol3 Pafah1b1 Palld Pax6 Pcdh15 Pdgfa Pdzd7 Pias4 Pikfyve Pkp1 Pkp3 Pla2g10 Plec Plod1 Plod3 Pls1 Pnpla1 Pou2f3
Pou3f1 Pou3f2 Pou4f3 Ppara Ppard Ppp3ca Prkch Psap Psen2 Ptch1 Ptch2 Ptgs1 Ptgs2 Ptprq Pum2 Rac1 Rbpj Reg3a Reg3g Rela Rest Rhbdf2 Ripor2 Rock1 Rock2
Runx1 Runx3 Satb1 Sav1 Scel Scrib Sec24b Sfn Sfrp4 Sgpp1 Sharpin Shh Shoc2 Slc39a2 Slc39a7 Slc44a4 Slc4a7 Slitrk6 Smad4 Smarca4 Smo Snai1 Sod1 Sos1 Sostdc1
Sox18 Sox21 Sox9 Spink5 Spint1 Sprr1a Sprr1b Sprr2b Sprr2d Sprr2e Sprr2f Sprr2h Sprr2i Sprr2k Sprr5 Srf Srsf6 St14 Stard7 Stfa1 Stfa2 Stfa2l1 Stfa3 Stk4 Stmn1
Strc Sult2b1 Svep1 Tecta Tfap2a Tfap2c Tfdp1 Tgfb2 Tgm1 Tgm3 Tmc1 Tmem132e Tmem79 Tmprss11f Tmprss13 Tnf Tnfrsf19 Tomt Tprn Tradd Triobp Trp63 Trpc4ap Trps1 Tsg101
Txnip Ubn1 Ugcg Ush1c Ush2a Vangl2 Vdr Wdpcp Whrn Wnt10a Wnt10b Wnt16 Wnt5a Yap1 Ybx1 Zdhhc21 Zfp36 Zfp36l1 Zfp750 Zmpste24
